Organism: Bos taurus
Source: Gene Ontology annotations
Aspect: biological process
Evidence codes: IBA biological aspect of ancestor; IEA electronic annotation

Genes annotated directly (1):
- PGBD5 (piggyBac transposable element derived 5): involved in, IEA; IBA

GO term: non-replicative DNA transposition
Process by which a transposable element is excised from the donor site and integrated at the target site without replication of the element. Also referred to as cut-and-paste transposition.
Identifier: GO:0098038
Synonyms: cut-and-paste transposition; non-replicative transposition, DNA-mediated
Parent terms: is a DNA transposition
